Relations of Homo sapiens SREBF1 in MSigDB transcription factor motif sets, through Pathway Commons

SREBF1 controls expression of AAMDC; AARS1; ABCG4; ABR; ACP2; ACTC1; ACTG2; ACTMAP; ACTN1; ADAM11; ADCY2; ADCY8; ADGRB3; ADGRL1; ADGRL3; ADO; AFF4; AGER; AHCYL1; AKAP12; AKR7A2; ALDH6A1; ALG1; ALOX5; ALS2.
SREBF1 controls expression of ANAPC10; ANAPC13; ANKRD17; ANP32A; ANXA9; AP1G2; AP3D1; APEX1; APOA2; APP; ARFIP2; ARHGDIB; ARHGEF12; ARMC12; ARMCX3; ARMCX6; ARMH4; ARPC5; AS3MT; ASB11; ASIC1; ASIC2; ASPSCR1; ASXL2; ATE1.
SREBF1 controls expression of ATF2; ATF4; ATF7IP; ATL2; ATP1B4; ATP2B2; ATP6AP1; ATP6V0C; ATP6V0D1; ATP6V0D2; ATP6V1A; ATP6V1B2; ATP6V1C1; ATP6V1D; ATP6V1F; ATP7A; ATRX; ATXN7L1; ATXN7L2; B4GALT2; BAX; BAZ2A; BCL6B; BCL7A; BCL9L.
SREBF1 controls expression of BDNF; BEX1; BEX3; BLCAP; BLM; BLNK; BLOC1S1; BMP7; BRAF; C1orf43; C2; C3orf62; CACNA1D; CACNA2D3; CACNB1; CADPS; CALR; CAMK2D; CAMKK1; CANX; CAPN3; CASZ1; CAVIN1; CBFA2T3; CBX6.
SREBF1 controls expression of CCAR1; CCDC140; CCDC24; CD109; CD164; CD247; CD2AP; CD5L; CDC42EP4; CDH12; CDH16; CDK2; CDK2AP1; CEBPB; CEP63; CFAP54; CGGBP1; CHD2; CHM; CHN1; CHRM3; CISD1; CITED2; CIZ1; CLASP1.
SREBF1 controls expression of CLCN5; CLDN5; CLIC1; CLN3; CLNK; CLSTN3; CMYA5; CNIH2; CNPPD1; CNTF; COMMD3; COMMD9; CORO1A; CPA4; CRABP2; CRCT1; CREB3L1; CRLF1; CS; CSF2; CSF3; CSRNP3; CTCF; CTNS; CTSA.
SREBF1 controls expression of CTSD; CTSS; CUL5; CUTA; CYP27A1; CYSTM1; DALRD3; DAZAP2; DCAKD; DCTN1; DCTN4; DDIT3; DDR1; DDR2; DDX17; DDX6; DHH; DHRS3; DHX58; DIP2B; DLG3; DLGAP4; DLK1; DLX1; DLX2.
SREBF1 controls expression of DNM1; DNMT3B; DOLK; DPYSL2; DSCAM; DSG4; DTX1; DUSP3; DUSP8; DVL2; DYRK1A; EEF2; EFCAB13; EFCAB2; EIF2S1; EIF4B; EIF4G1; EIF4G2; EIF5A; ELOVL5; EME1; EMP1; EMX2; EN1; ENO2.
SREBF1 controls expression of ENPEP; EPC1; EPN3; EPO; ERC1; ERF; ESCO1; ESR1; ETV3; ETV5; EVX1; EYA1; FABP6; FADS3; FAM13B; FAM50A; FBRS; FBXO24; FBXO32; FBXO36; FCHSD2; FEN1; FEZF2; FGF12; FLNC.
SREBF1 controls expression of FMR1; FOXP1; FOXP2; FOXP3; FOXP4; FSHR; FUCA2; FUT11; FXYD1; GAB2; GABARAP; GAL3ST3; GAP43; GARIN4; GATB; GBA2; GEM; GET3; GFAP; GGN; GIGYF2; GIPC1; GIT2; GLA; GLMP.
SREBF1 controls expression of GLRA2; GNAO1; GNAS; GNB2; GNL3LP1; GPATCH3; GPNMB; GPR15; GPR85; GREM1; GRIA1; GRID2; GRN; GRWD1; GSK3B; GTF2H1; GTF2I; GTPBP2; GUCA2B; HAS2; HECTD4; HEXA; HIF1A; HIVEP1; HK2.
SREBF1 controls expression of HMOX1; HNF1A; HNF1B; HNRNPA3; HNRNPH2; HOXA11; HOXA2; HOXA3; HOXA7; HOXB1; HOXB2; HOXB4; HOXB5; HOXB7; HOXB8; HOXC11; HOXC4; HOXC5; HOXC6; HOXD10; HOXD3; HOXD4; HPS3; HPS5; HS6ST2.
SREBF1 controls expression of HSPA9; HSPBAP1; HSPG2; HTR5A; HYAL1; HYPK; IFT80; IGF2BP1; IGF2R; IGSF21; IL10; IL17A; IL1RAPL1; IL1RAPL2; ILF3; ILVBL; IMMT; IMPDH2; INCA1; INPP4A; INTS9; IRF2BPL; IRS4; ITPR3; ITPRIP.
SREBF1 controls expression of ITSN2; JADE2; JOSD1; JPH1; JUND; JUP; KAT14; KAT5; KAT7; KCNAB1; KCNK10; KCNK7; KCNMB1; KCNN3; KDM2A; KDM3B; KIF1B; KIF1C; KIT; KLF12; KLHL24; KLHL28; KLHL32; KLK13; KMT2A.
SREBF1 controls expression of KMT2B; KMT2D; KMT2E; KPNB1; KRT17; KRTAP9-2; KTN1; LAMA3; LAMP1; LAMTOR1; LASP1; LBX1; LCP1; LDHAL6B; LDLR; LEFTY1; LIN28A; LINC03040; LIPG; LMNTD1; LMO3; LMOD1; LMTK2; LMX1A; LNPK.
SREBF1 controls expression of LOXL1; LRCH4; LRGUK; LRP8; LRRC39; LRRC4; LRRN1; LUM; LY6G6D; MACF1; MACROH2A1; MAF; MAFF; MAML3; MANBA; MAP1A; MAP2K5; MAP3K11; MAPKAPK3; MARCHF8; MBD6; MBNL2; MCF2; MCM2; MCOLN1.
SREBF1 controls expression of MEF2C; MEOX2; MEX3B; MFSD5; MICU1; MINDY2; MLXIP; MMAA; MMP14; MOB2; MOCS3; MORF4L2; MOSPD1; MRPL27; MRPS18B; MSI1; MSI2; MT4; MTCH2; MTMR3; MYH10; MYL11; MYL6; MYLIP; MYOZ3.
SREBF1 controls expression of NAA30; NAA50; NACC1; NALF2; NAP1L5; NAPA; NBEA; NCBP3; NDRG2; NECTIN1; NEURL2; NEUROD2; NEUROD6; NF1; NFAT5; NFATC4; NFE2L1; NFIB; NFIX; NMT1; NOL4; NOL4L; NOTCH2; NOTCH2NLA; NPEPPS.
SREBF1 controls expression of NR1D1; NR1H4; NR4A1; NR5A2; NRGN; NSD3; NSF; NSMCE2; NTMT1; NTN4; NTRK3; NUFIP2; NYAP1; OBI1; OGDHL; ORC6; OSBPL7; OSGEP; OTOP2; OXCT1; PACSIN3; PATL1; PAX2; PAX3; PCF11.
SREBF1 controls expression of PCM1; PCYT2; PDCD10; PDCD6IP; PDE5A; PDE7A; PDGFB; PDP2; PDXP; PDZK1; PDZRN4; PEPD; PET117; PEX16; PEX5L; PHF20; PHOX2B; PHYHIP; PIAS1; PIAS4; PICALM; PIP5K1A; PKN1; PKP3; PLA2G3.
SREBF1 controls expression of PLAAT3; PLAG1; PLCB3; PLS3; PLXNA2; PMEL; PNOC; POLDIP2; POLR3C; POU2AF1; POU4F2; PPARGC1A; PPCS; PPP1R10; PPT1; PRKCE; PRKD2; PRR14L; PSAP; PSD; PSENEN; PSME3IP1; PTCHD1; PTGFR; PTGR3.
SREBF1 controls expression of PTK2B; PTMA; PTPRF; PURA; PWWP2B; QTRT1; R3HDM2; RAB10; RAB22A; RAB26; RAB27A; RAB30; RAB33A; RAB3A; RAB5B; RABEP1; RAD9A; RANBP10; RAP1GAP; RAPGEF6; RARA; RARB; RARG; RASGRF1; RBBP4.
SREBF1 controls expression of RBFOX1; RBFOX2; RBP3; RBP5; RBX1; RCC2; RCOR2; REL; RENBP; RETREG2; RFTN2; RGL1; RGS1; RHEBL1; RHOA; RHOG; RNF112; RNF115; RNF14; RNF146; RNF185; RORB; RPH3A; RPL28; RPP25L.
SREBF1 controls expression of RPRD1A; RPS10; RRAGC; RRM2B; RSF1; RSPRY1; RTN4; RUNX1T1; RXFP1; S100A1; S100A16; SAE1; SALL1; SDF2; SDHC; SEC24D; SEH1L; SEPTIN3; SERPINI1; SET; SETD2; SEZ6; SH3RF2; SHISA6; SHPK.
SREBF1 controls expression of SIDT1; SIK2; SIK3; SIPA1L2; SIRT1; SIX4; SKIDA1; SLC17A8; SLC24A1; SLC24A5; SLC25A37; SLC2A4; SLC30A3; SLC35A5; SLC35F6; SLC36A1; SLC38A7; SLC39A14; SLC3A2; SLC49A4; SLC4A1; SLC4A10; SLC66A1; SLC6A20; SLCO3A1.
SREBF1 controls expression of SLIT3; SMC4; SMCR8; SMNDC1; SMOC2; SMTN; SNAI1; SNRPA; SNX16; SNX2; SNX33; SOCS2; SORBS1; SORBS3; SOX10; SOX12; SOX14; SOX5; SPI1; SPIN1; SPNS1; SPPL3; SRC; SRCIN1; SREBF2.
SREBF1 controls expression of SRSF2; SSBP2; STAG1; STAG2; STAT6; STC2; STK16; STMN1; STT3A; STT3B; STX1A; STX4; STX6; SUPT16H; SUPT6H; SUPV3L1; SVBP; SWAP70; SYNGR1; SYNPO2L; SYTL2; TADA1; TAOK1; TAOK2; TBCC.
SREBF1 controls expression of TCEAL1; TCEAL3; TCEAL7; TCEAL8; TCEAL9; TDG; TEAD2; TEX2; TFAP2B; TFAP4; TGFB1I1; TGIF1; TIMM10B; TIMP4; TLCD5; TLR4; TMCC2; TMEM126B; TMEM151A; TMEM156; TMEM199; TMEM258; TMEM60; TNPO2; TNS1.
SREBF1 controls expression of TOGARAM1; TOLLIP; TOM1; TOM1L1; TOP3A; TOPORS; TP53BP1; TPP1; TRAF4; TRAPPC8; TRERF1; TRIM55; TRIM63; TRMO; TRMT1; TRPM7; TTC16; TUB; TUG1; TYR; TYRO3; U2AF1L4; U2AF2; UBE2B; UBE2V1.
SREBF1 controls expression of UBE2W; UBE4B; UBQLN1; UBQLNL; UCP3; UNC13D; USH1G; USP31; UVRAG; VAC14; VGLL4; VPS11; VPS18; VPS26A; VPS35; VPS35L; VPS41; WBP2NL; WDFY1; WDR13; WNT3; XPO1; XPO4; XRCC6; XYLT2.
SREBF1 controls expression of YTHDF3; YWHAE; YWHAQ; YY1AP1; ZBTB18; ZBTB7B; ZBTB8OS; ZBTB9; ZDHHC13; ZFP36L1; ZFYVE1; ZFYVE26; ZIC3; ZIC4; ZMYND12; ZNF207; ZNF296; ZNF367; ZNF462; ZNF532; ZNF547; ZNF593; ZNF775.
SREBF1 has its expression controlled by MIF; STAT5A.